Organism: Mus musculus
Source: miEAA, GO Annotations mature

microRNAs (1):
- mmu-miR-155-5p

microRNA set: positive regulation of type II interferon production (GO:0032729)
